Organism: Macaca mulatta
Source: Gene Ontology annotations
Aspect: cellular component
Further genes annotated only to more specific terms: 514
Evidence codes: IBA biological aspect of ancestor; IEA electronic annotation

Genes annotated directly (2):
- UVRAG (UV radiation resistance associated): is active in, IBA
- CTNS (cystinosin, lysosomal cystine transporter): located in, IEA

GO term: lytic vacuole
A vacuole that is maintained at an acidic pH and which contains degradative enzymes, including a wide variety of acid hydrolases.
Identifier: GO:0000323
Parent terms: is a vacuole
Child terms with annotated genes: lysosome (516); lytic vacuole membrane (287)
